Organism: Caenorhabditis elegans
Source: Alliance of Genome Resources curated wild-type expression

Genes expressed here (3):
- pal-1 (Homeobox protein pal-1): (Nematoda Life Stage, immunohistochemistry) PMID:11133155
- hlh-2 (Helix-loop-helix protein hlh-2): (Nematoda Life Stage, immunohistochemistry) PMID:9187144
- nhr-2 (Nuclear hormone receptor family member nhr-2): (Nematoda Life Stage, immunohistochemistry) PMID:9133437

Structure: Cpapa
embryonic cell
Identifier: WBbt:0005962
Parent terms: is a embryonic cell
